congenital nervous system abnormality
Mus musculus, Rat Genome Database disease ontology annotations

Identifier: DOID:2490
Synonyms: congenital neurologic anomaly
Parent terms: is a physical disorder; is a nervous system disease
Child terms with annotated genes: lissencephaly (78); periventricular nodular heterotopia (21); anencephaly (16); neurodevelopmental disorder with structural brain abnormalities and craniofacial abnormalities (1); progressive microcephaly with simplified gyral pattern and cerebellar hypoplasia (1); subcortical band heterotopia (4); tubulinopathy (2); microcephaly (811); holoprosencephaly (43); ECTODERMAL DYSPLASIA WITH FACIAL DYSMORPHISM AND ACRAL, OCULAR, AND BRAIN ANOMALIES (1)
Further genes annotated only to more specific terms: 901
Evidence codes: IAGP association of genotype and phenotype

Genes annotated directly (1):
- Eml1 (echinoderm microtubule associated protein like 1): IAGP from MouseDO
